Gene set: cytoplasmic exosome (rnase complex)
Species: Homo sapiens
Database: Harmonizome dataset COMPARTMENTS Text-mining Protein Localization Evidence Scores
Description: Complex of 3'-5' exoribonucleases found in the cytoplasm. (Gene Ontology, GO_0000177)
Set type: cellular component
Association: protein-cellular component associations from automated text-mining of biomedical literature
Measurement: association by text-mining

Genes (8):
- SUPV3L1 (Suv3 like RNA helicase)
- PNPT1 (polyribonucleotide nucleotidyltransferase 1)
- LAMTOR5 (late endosomal/lysosomal adaptor, MAPK and MTOR activator 5)
- PPP1R8 (protein phosphatase 1 regulatory subunit 8)
- SNRNP200 (small nuclear ribonucleoprotein U5 subunit 200)
- TWNK (twinkle mtDNA helicase)
- REL (REL proto-oncogene, NF-kB subunit)
- BIRC5 (baculoviral IAP repeat containing 5)
